Disease: Arnold-Chiari malformation type I
Species: Homo sapiens
Database: Orphanet rare diseases and associated genes
Description: A central nervous system malformation characterized by caudal displacement of the cerebellar tonsils exceeding 5mm below the foramen magnum with or without syringomyelia. Symptoms vary in onset and severity and include suboccipital headache, neck pain, vertigo, tinnitus, ocular symptoms (diplopia, blurred vision, photofobia, nystagmus), lower cranial nerve signs, cerebellar ataxia, and spasticity. Some affected individuals can be asymptomatic.
Identifier: ORPHA:268882
Parent terms: is a Malformation of the neurenteric canal, spinal cord and column

Associated genes (1):
- DKK1 (dickkopf Wnt signaling pathway inhibitor 1): disease-causing germline mutation(s), PMID:28513615
